Ferroptosis drivers, FerrDb: gene and evidence
Organism: Homo sapiens

KDM5A: KDM5A inhibition decreases ferroptosis sensitivity in erPCC [KDM5A inhibits MPC1, MPC1 inhibits Ferroptosis; validated; PMID 33741422]
TRIM21: Loss of TRIM21 alleviates cardiotoxicity by suppressing ferroptosis induced by the chemotherapeutic agent doxorubicin [TRIM21 inhibits (p62/Keap1), (p62/Keap1) inhibits Ferroptosis; validated; PMID 34233258] TRIM21 ubiquitylates GPX4 and promotes ferroptosis to aggravate ischemia/reperfusion-induced acute kidney injury [TRIM21 inhibits GPX4, GPX4 inhibits Ferroptosis; validated; PMID 36958437] TRIM21 Promotes Oxidative Stress and Ferroptosis through the SQSTM1-NRF2-KEAP1 Axis to Increase the Titers of H5N1 Highly Pathogenic Avian Influenza Virus [TRIM21 inhibits (SQSTM1/NRF2/KEAP1), (SQSTM1/NRF2/KEAP1) inhibits Ferroptosis; validated; PMID 38542289]
DPEP1: Dpep1 knockdown ameliorates cisplatin-induced apoptosis and ferroptosis [DPEP1 promotes Ferroptosis; validated; PMID 34426578] Mechanistically, knocking down DPEP1 expression could alleviate the inhibition of GSH/GPX4 axis and reduce HK-2 cell ferroptosis levels in a high glucose environment [DPEP1 promotes Ferroptosis; validated; PMID 38626544]
CYGB: CYGB improved lipid oxidation and increased sensitivity to ferroptosis [CYGB promotes p53, p53 promotes YAP1, YAP1 promotes ACSL4, ACSL4 promotes Lipid ROS, Lipid ROS promotes Ferroptosis; validated; PMID 33611811]
IDO1: Inhibition of IDO prevents reoxygenation-induced ferroptosis [IDO1 promotes Lipid ROS, Lipid ROS promotes Ferroptosis; validated; PMID 33899121]
GSTZ1: GSTZ1 sensitizes hepatocellular carcinoma cells to sorafenib-induced ferroptosis via inhibition of NRF2/GPX4 axis [GSTZ1 promotes Lipid ROS, Lipid ROS promotes Ferroptosis, GSTZ1 promotes Fe2+, Fe2+ promotes Ferroptosis, GSTZ1 inhibits GPX4, GPX4 inhibits Ferroptosis, GSTZ1 inhibits SLC7A11, SLC7A11 inhibits Ferroptosis, GSTZ1 inhibits FTL, FTL inhibits Ferroptosis; validated; PMID 33931597] Glutathione S-transferase zeta 1 alters the HMGB1/GPX4 axis to drive ferroptosis in bladder cancer cells [GSTZ1 promotes HMGB1, HMGB1 inhibits GPX4, GPX4 inhibits Ferroptosis; validated; PMID 36905252]
GJA1: Therefore, our results indicated that downregulation of Cx43 can inhibit ferroptosis by restoring the level of SLC7A11 in the system xc- transporter and alleviate cisplatin-induced AKI [GJA1 inhibits SLC7A11, SLC7A11 promotes GSH, GSH inhibits Ferroptosis; validated; PMID 34785303] Together, inhibition of CX43 could alleviate ferroptosis after SCI [GJA1 promotes Ferroptosis; validated; PMID 37391124]
SLC7A11: SLC7A11 Induces Ferroptosis in NSCLC Cells [SLC7A11 promotes Ferroptosis; validated; PMID 34722314]
PGRMC1: Our data suggest that PGRMC1 promotes ferroptosis by xCT inhibition in PCC [PGRMC1 inhibits xCT, xCT inhibits Ferroptosis; validated; PMID 34749765]
CIRBP: Suppression of CIRBP inhibits ferroptosis in HK2 cells [CIRBP promotes ELAVL1, ELAVL1 promotes Ferroptosis; validated; PMID 34114349] eCIRP Induces Ferroptosis in Macrophages [CIRBP inhibits GPX4, GPX4 inhibits Ferroptosis, CIRBP inhibits TLR4, TLR4 inhibits Ferrotosis; validated; PMID 35844517] Therefore, CIRBP acts as a tumor suppressor gene in pancreatic cancer and induces ferroptosis through the p53/GPX4 pathway to inhibit cell growth, which may be an important target for the diagnosis and treatment of pancreatic cancer [CIRBP promotes TP53, TP53 promotes Ferroptosis, CIRBP inhibits GPX4, GPX4 inhibits Ferroptosis; validated; PMID 36061308]
circPSEN1: Knockdown of circ-PSEN1 suppresses ferroptosis of HG-treated ARPE19 cells [circPSEN1 inhibits miR-200b-3p, miR-200b-3p promotes CFL2, CFL2 inhibits Ferroptosis; validated; PMID 34903141]
USP11: Increased expression of USP11 promotes ferroptosis [USP11 promotes ACSL4, ACSL4 promotes Ferroptosis, USP11 inhibits GPX4, GPX4 inhibits Ferroptosis, USP11 inhibits FTH1, FTH1 inhibits Ferroptosis; validated; PMID 34839355]
YAP1: Knockdown of YAP inhibits ferroptosis in HCC cells [YAP promotes Ferroptosis; validated; PMID 34977009] The Hippo Pathway Effector YAP Promotes Ferroptosis via the E3 Ligase SKP2 [YAP promotes SKP2, SKP2 promotes TFRC, TFRC promotes Ferroptosis; validated; PMID 33707306] Knocking down YAP increases HOS cell sensitivity to MPPa-PDT but suppresses ferroptotic induction [YAP1 inhibits GPX4, GPX4 inhibits Ferroptosis, YAP1 inhibits SLC7A11, SLC7A11 inhibits Ferroptosis; validated; PMID 35705143] Specifically, our results suggest that the oncoprotein YAP1 upregulated the expression of ACSL4 in response to JEV infection, which whereafter promotes the neuronal ferroptosis [YAP1 promotes ACSL4, ACSL4 promotes Ferroptosis, YAP1 inhibits GPX4, GPX4 inhibits Ferroptosis; validated; PMID 38104890] YAP is involved in regulating the expression of ACSL4 transcript Levels, and inhibition of YAP Inhibits ACSL4-mediated ferroptosis in vitro [YAP1 promotes Ferroptosis; validated; PMID 39303541] Moreover, YAP1 activation enhanced ferroptosis in OCCC cell lines [YAP1 promotes Ferroptosis; validated; PMID 38958503]
MIR135B: miR-135b-3p Promotes Cardiomyocyte Ferroptosis by Targeting GPX4 and Aggravates Myocardial Ischemia/Reperfusion Injury [MIR135B inhibits GPX4, GPX4 inhibits Ferroptosis; validated; PMID 34485394]
TRIM26: TRIM26 Overexpression Promotes HSCs Ferroptosis [TRIM26 inhibits SLC7A11, SLC7A11 inhibits Ferroptosis; validated; PMID 33869196]
NDRG1: NDRG1 Activation Correlated with Ferroptosis Induction and EMT Inhibition [NDRG1 inhibits GPX4, GPX4 inhibits Ferroptosis; deduced; PMID 34917147]
MIR302A: MicroRNA-302a-3p induces ferroptosis of non-small cell lung cancer cells via targeting ferroportin [MIR302A inhibits ferroportin, ferroportin inhibits Ferroptosis; validated; PMID 34181495]
ASMTL-AS1: In conclusion, we first demonstrated that ASMTL-AS1 positively regulated SAT1 to promote ferroptosis and could stabilize SAT1 mRNA via recruiting U2AF2, shedding a light on a novel molecular mechanism in LUAD progression [ASMTL-AS1 promotes SAT1, SAT1 promotes Ferroptosis; validated; PMID 34658100]
FADS2: We unexpectedly found that siRNA depletion of FADS2, like treatment with DFO or the ferroptosis inhibitor ferrostatin-1 (Fer1) (Dixon et al., 2012), protected cells from ferroptosis induced by the cystine/glutamate transporter (xCT) inhibitor erastin and the GPX4 inhibitor RSL3 in Huh-7.5 cells (Figures 5A, 5B, and S5A) [FADS2 promotes Ferroptosis; validated; PMID 34520742]
PIEZO1: Increased PIEZO1 expression or activation of PIEZO1 could activate Ca2+/calpain signaling, which promoted the cleavage VE-cadherin, thereby promoting ferroptosis [PIEZO1 promotes (Ca2+/calpain), (Ca2+/calpain) inhibits VE-cadherin, VE-cadherin inhibits Ferroptosis; validated; PMID 34568428]
LIFR: LIFR and SHP1 positively regulate ferroptosis while LCN2 negatively regulates ferroptosis [LIFR promotes SHP1, SHP1 inhibits NF-κB signaling, NF-κB signaling promotes LCN2, LCN2 inhibits Ferroptosis; validated; PMID 34921145]
PTPN6: LIFR and SHP1 positively regulate ferroptosis while LCN2 negatively regulates ferroptosis [PTPN6 inhibits NF-κB signaling, NF-κB signaling promotes LCN2, LCN2 inhibits Ferroptosis; validated; PMID 34921145]
MIR15A: Overexpression of miR-15a-5p aggravated ferroptosis in hypoxic cardiomyocytes [MIR15A inhibits GPX4, GPX4 inhibits Ferroptosis; validated; PMID 34339707] miR-15a-3p promotes ferroptosis through GPX4 [MIR15A inhibits GPX4, GPX4 inhibits Ferroptosis; validated; PMID 34727409] MicroRNA-15a promotes prostate cancer cell ferroptosis by inhibiting GPX4 expression [miR-15a inhibits GPX4, GPX4 inhibits Ferroptosis; validated; PMID 35069876]
EGR1: Knockdown of Egr-1 alleviated ferroptosis in HL-1 cells under anoxic condition [EGR1 promotes MIR15A, MIR15A inhibits GPX4, GPX4 inhibits Ferroptosis; validated; PMID 34339707] Collectively, these findings suggest that EGR1 may sensitize BCa cells to ferroptosis by transcriptionally activating ALOX5 [EGR1 promotes ALOX5, ALOX5 promotes Ferroptosis; validated; PMID 38062004] EGR1 knockdown represses ferroptosis in ICMT-treated CEP cells [EGR1 promotes MAP3K14, MAP3K14 promotes NF-κB, NF-κB promotes Ferroptosis; validated; PMID 37453477] In addition, EGR1 knockdown alleviated erastin-induced ferroptosis and overexpression of EGR1 facilitated erastin-induced ferroptosis in BC cells [EGR1 promotes Ferroptosis; validated; PMID 39006084]
ADAM23: Overexpression of ADAM23 suppressed tumorigenesis and promoted ferroptosis in esophageal carcinoma cells [ADAM23 inhibits GPX4, GPX4 inhibits Ferroptosis, ADAM23 inhibits SLC7A11, SLC7A11 inhibits Ferroptosis, ADAM23 inhibits SLC3A2, SLC3A2 inhibits Ferroptosis; validated; PMID 35003396]
